# PMC6705791 F6

Organism: Homo sapiens
Source: Enrichr library PFOCR Pathways 2023
Set type: genes read from a pathway figure of a published paper
Resource: https://pfocr.wikipathways.org/

Genes (22):
CD74, HLA-DRA, A2M, TAP2, H2-T23, HLA-B, PSME3, PSME2, PDIA3, HSPA6, HLA-C, H2-OB, CTSB, TAPBP, H2-M3, TST, H2-EA, PSME1, H2-T-PS, HLA-G, HLA-DOB, HLA-E

Study: PMC6705791
